Phenotype: utilization of carbon source: absent (D-arabinose)
Species: Candida albicans SC5314
Database: Candida Genome Database phenotype annotations
Parent terms: is a utilization of carbon source: absent

Genes whose perturbation gives this phenotype (1):
- ARD (Ardp): null, homozygous diploid, classical genetics PMID:7768790
